lipid phosphatase activity
Drosophila melanogaster, Gene Ontology annotations

Catalysis of the reaction: a phospholipid + H2O = a lipid + phosphate.

Identifier: GO:0042577
Parent terms: is a phosphatase activity
Child terms with annotated genes: phosphatidate phosphatase activity (10); sphingosine-1-phosphate phosphatase activity (1)
Aspect: molecular function
Evidence codes: IDA direct assay

Genes annotated directly (1):
- wun2 (wunen-2): enables, IDA PMID:15331773

Further genes annotated to more specific terms (10):
- CG11426 (uncharacterized protein)
- CG11437 (uncharacterized protein)
- CG12746 (uncharacterized protein)
- CG11425 (uncharacterized protein)
- mod(mdg4) (modifier of mdg4)
- CG31717 (uncharacterized protein)
- CG11438 (uncharacterized protein)
- Lpin (Lipin)
- wun (wunen)
- laza (lazaro)
